Organism: Drosophila melanogaster
Source: FlyBase phenotype annotations (phenotypic class, or the anatomical structure affected)

Genes whose perturbation gives this phenotype (1):
- LamC (Lamin C): LamC<EX187> (larval stage) PMID:19855837

Phenotype: nuclear outer membrane
